Organism: Homo sapiens
Source: miEAA, GO Annotations indirect mature

microRNAs (577):
hsa-miR-6881-3p hsa-miR-4722-3p hsa-miR-5681b hsa-miR-335-5p hsa-miR-605-3p hsa-miR-4757-5p hsa-miR-6771-3p hsa-miR-1224-3p hsa-miR-17-5p hsa-miR-3149 hsa-miR-331-3p hsa-miR-3913-5p hsa-miR-4430 hsa-miR-4726-5p hsa-miR-3671 hsa-miR-579-3p hsa-miR-759 hsa-miR-367-3p hsa-miR-1255a hsa-miR-20b-5p hsa-miR-513c-5p hsa-miR-4435 hsa-miR-378j hsa-miR-770-5p hsa-miR-3924
hsa-miR-4667-3p hsa-miR-6772-3p hsa-miR-6840-3p hsa-miR-4645-5p hsa-miR-6847-3p hsa-miR-6864-3p hsa-miR-155-5p hsa-miR-4712-5p hsa-miR-6764-5p hsa-miR-149-3p hsa-miR-6849-3p hsa-miR-6848-3p hsa-miR-6783-3p hsa-miR-1262 hsa-let-7f-5p hsa-miR-588 hsa-miR-5193 hsa-miR-6873-3p hsa-miR-564 hsa-miR-3689c hsa-miR-1180-3p hsa-miR-6134 hsa-miR-92b-3p hsa-miR-6858-5p hsa-miR-675-3p
hsa-miR-2276-5p hsa-miR-548s hsa-miR-3192-5p hsa-miR-4744 hsa-miR-4786-3p hsa-miR-4497 hsa-miR-4643 hsa-miR-744-3p hsa-miR-4701-5p hsa-miR-1290 hsa-miR-4735-5p hsa-miR-370-3p hsa-miR-4477b hsa-miR-548j-3p hsa-miR-6736-5p hsa-miR-1247-3p hsa-miR-16-2-3p hsa-miR-6771-5p hsa-miR-223-5p hsa-miR-6073 hsa-miR-8066 hsa-miR-3714 hsa-miR-3934-3p hsa-miR-26a-5p hsa-miR-6840-5p
hsa-miR-6086 hsa-miR-6871-5p hsa-miR-197-3p hsa-miR-6513-5p hsa-miR-4673 hsa-miR-920 hsa-miR-6516-5p hsa-miR-511-3p hsa-miR-193b-3p hsa-miR-92a-1-5p hsa-miR-1207-5p hsa-miR-4456 hsa-miR-222-3p hsa-miR-1224-5p hsa-miR-23b-3p hsa-miR-3151-5p hsa-miR-146b-5p hsa-miR-378a-5p hsa-miR-5698 hsa-miR-7854-3p hsa-miR-6746-5p hsa-miR-512-3p hsa-miR-4772-5p hsa-miR-4267 hsa-miR-1304-3p
hsa-miR-103a-3p hsa-miR-548ai hsa-miR-1301-3p hsa-miR-6870-3p hsa-miR-297 hsa-miR-3622b-5p hsa-miR-3622b-3p hsa-miR-4441 hsa-miR-5580-3p hsa-miR-541-3p hsa-miR-3943 hsa-miR-3190-5p hsa-miR-4640-5p hsa-miR-32-5p hsa-miR-5690 hsa-miR-6081 hsa-miR-6733-3p hsa-miR-4300 hsa-miR-377-5p hsa-miR-4751 hsa-miR-520b-3p hsa-miR-6812-3p hsa-miR-4775 hsa-miR-107 hsa-miR-6071
hsa-miR-7157-5p hsa-miR-7847-3p hsa-miR-6754-5p hsa-miR-642b-3p hsa-miR-3910 hsa-miR-4696 hsa-miR-548ac hsa-miR-373-5p hsa-miR-874-5p hsa-miR-192-5p hsa-miR-4538 hsa-miR-96-3p hsa-miR-338-3p hsa-miR-34a-5p hsa-miR-96-5p hsa-miR-519b-3p hsa-miR-140-3p hsa-miR-505-3p hsa-miR-6866-5p hsa-miR-4651 hsa-miR-3074-5p hsa-miR-548ah-3p hsa-miR-6506-5p hsa-miR-3174 hsa-miR-921
hsa-miR-6790-3p hsa-miR-6501-5p hsa-miR-93-3p hsa-miR-18b-5p hsa-miR-3652 hsa-miR-6787-3p hsa-miR-6883-5p hsa-miR-373-3p hsa-miR-519c-3p hsa-miR-548at-5p hsa-miR-6813-3p hsa-miR-4279 hsa-miR-4423-5p hsa-miR-4514 hsa-miR-5002-5p hsa-miR-3065-3p hsa-miR-1976 hsa-miR-6838-5p hsa-miR-19b-2-5p hsa-miR-221-3p hsa-miR-124-3p hsa-miR-15a-5p hsa-miR-92a-3p hsa-miR-182-5p hsa-miR-367-5p
hsa-miR-302c-3p hsa-miR-4684-5p hsa-miR-185-5p hsa-miR-877-5p hsa-miR-339-5p hsa-miR-7154-3p hsa-miR-6836-3p hsa-miR-6893-5p hsa-miR-100-5p hsa-miR-524-5p hsa-miR-6867-5p hsa-miR-25-3p hsa-miR-6736-3p hsa-miR-6504-3p hsa-miR-3183 hsa-miR-340-5p hsa-miR-6821-3p hsa-miR-490-5p hsa-miR-122-5p hsa-miR-6785-5p hsa-miR-133b hsa-miR-6514-3p hsa-miR-490-3p hsa-miR-548am-3p hsa-miR-484
hsa-miR-764 hsa-miR-4692 hsa-miR-548v hsa-miR-296-3p hsa-miR-6839-5p hsa-miR-6827-5p hsa-miR-664a-3p hsa-miR-550a-5p hsa-miR-587 hsa-miR-6746-3p hsa-miR-6895-5p hsa-miR-4717-3p hsa-miR-4454 hsa-miR-4763-3p hsa-miR-30e-5p hsa-miR-6859-5p hsa-miR-548x-3p hsa-miR-1208 hsa-miR-141-5p hsa-miR-424-5p hsa-miR-4689 hsa-miR-4321 hsa-miR-4726-3p hsa-miR-6786-3p hsa-miR-2054
hsa-miR-3150b-3p hsa-miR-372-5p hsa-miR-4537 hsa-miR-520d-3p hsa-miR-520e-3p hsa-miR-3185 hsa-miR-136-5p hsa-miR-7975 hsa-miR-504-3p hsa-miR-561-3p hsa-miR-6833-3p hsa-miR-20a-5p hsa-miR-5589-5p hsa-miR-6090 hsa-miR-3622a-3p hsa-miR-6747-3p hsa-miR-940 hsa-miR-4678 hsa-miR-5583-3p hsa-miR-301a-3p hsa-miR-6744-5p hsa-miR-4294 hsa-miR-548c-3p hsa-miR-5587-3p hsa-miR-7843-3p
hsa-miR-6802-3p hsa-miR-4453 hsa-miR-2276-3p hsa-miR-548h-3p hsa-miR-526b-3p hsa-miR-30c-2-3p hsa-miR-3135b hsa-miR-218-5p hsa-miR-708-3p hsa-miR-214-5p hsa-miR-548aq-3p hsa-miR-3925-3p hsa-miR-4484 hsa-let-7c-5p hsa-miR-6799-5p hsa-miR-889-3p hsa-miR-186-3p hsa-miR-6851-5p hsa-miR-130b-5p hsa-miR-4710 hsa-miR-302a-3p hsa-miR-4504 hsa-miR-4427 hsa-miR-1295b-5p hsa-miR-7978
hsa-miR-16-5p hsa-miR-3116 hsa-miR-3167 hsa-miR-4723-3p hsa-miR-6769b-3p hsa-miR-30d-5p hsa-miR-505-5p hsa-miR-548ag hsa-miR-3689b-3p hsa-miR-6778-3p hsa-miR-5697 hsa-miR-1267 hsa-miR-3194-3p hsa-miR-1273h-5p hsa-miR-3908 hsa-miR-423-3p hsa-miR-6511a-5p hsa-miR-32-3p hsa-miR-6817-3p hsa-miR-767-3p hsa-miR-215-5p hsa-miR-575 hsa-miR-4802-3p hsa-miR-6726-5p hsa-miR-616-5p
hsa-miR-4257 hsa-miR-328-3p hsa-miR-302d-3p hsa-miR-1470 hsa-miR-5004-5p hsa-miR-6764-3p hsa-miR-3672 hsa-miR-146a-5p hsa-miR-6074 hsa-miR-642a-5p hsa-miR-498-5p hsa-miR-4803 hsa-miR-6779-5p hsa-miR-571 hsa-miR-664b-3p hsa-miR-34c-3p hsa-miR-153-5p hsa-miR-765 hsa-miR-3937 hsa-miR-548n hsa-miR-3613-3p hsa-miR-6502-5p hsa-miR-143-5p hsa-miR-3162-3p hsa-miR-122-3p
hsa-miR-4487 hsa-miR-619-5p hsa-miR-18a-5p hsa-miR-3611 hsa-miR-7151-3p hsa-miR-365b-3p hsa-miR-4662b hsa-miR-106b-5p hsa-miR-6878-3p hsa-miR-5007-5p hsa-miR-548bb-3p hsa-miR-1227-5p hsa-miR-219a-1-3p hsa-miR-195-5p hsa-miR-1343-3p hsa-miR-30c-1-3p hsa-miR-3675-3p hsa-miR-324-3p hsa-miR-1296-5p hsa-miR-519d-3p hsa-miR-346 hsa-miR-6769a-5p hsa-miR-4438 hsa-miR-384 hsa-miR-6808-5p
hsa-miR-4768-5p hsa-miR-5011-5p hsa-miR-4509 hsa-miR-19b-1-5p hsa-miR-589-3p hsa-miR-558 hsa-miR-548z hsa-miR-4270 hsa-miR-6829-3p hsa-miR-1255b-5p hsa-miR-4325 hsa-miR-205-3p hsa-miR-550a-3-5p hsa-miR-5587-5p hsa-miR-93-5p hsa-miR-320a-3p hsa-miR-4695-3p hsa-miR-3916 hsa-miR-1250-3p hsa-miR-2052 hsa-miR-8085 hsa-miR-24-3p hsa-miR-589-5p hsa-miR-520f-5p hsa-miR-1-3p
hsa-miR-520c-3p hsa-miR-548ap-3p hsa-miR-654-3p hsa-miR-302c-5p hsa-miR-149-5p hsa-miR-19a-5p hsa-miR-548u hsa-miR-6748-5p hsa-miR-1910-3p hsa-miR-6769b-5p hsa-miR-196a-5p hsa-miR-548aa hsa-miR-125b-5p hsa-miR-6727-3p hsa-miR-6890-3p hsa-miR-30a-5p hsa-miR-876-5p hsa-miR-497-5p hsa-miR-574-5p hsa-miR-4499 hsa-miR-3146 hsa-miR-570-5p hsa-miR-766-3p hsa-miR-363-3p hsa-miR-8078
hsa-miR-580-5p hsa-miR-520a-3p hsa-miR-6877-3p hsa-miR-5571-3p hsa-miR-3685 hsa-miR-6731-5p hsa-miR-548an hsa-miR-1277-5p hsa-miR-4759 hsa-miR-219b-3p hsa-miR-142-3p hsa-miR-891a-3p hsa-miR-455-3p hsa-miR-371b-5p hsa-miR-5581-3p hsa-miR-548l hsa-miR-4647 hsa-miR-4786-5p hsa-miR-3120-3p hsa-miR-942-5p hsa-miR-6768-3p hsa-miR-4268 hsa-miR-6828-3p hsa-miR-607 hsa-miR-544b
hsa-miR-548ae-3p hsa-miR-1915-3p hsa-miR-3160-3p hsa-miR-7703 hsa-miR-618 hsa-miR-425-5p hsa-miR-219a-2-3p hsa-miR-7110-3p hsa-miR-1912-3p hsa-miR-6893-3p hsa-miR-3074-3p hsa-miR-378a-3p hsa-miR-7111-3p hsa-miR-520d-5p hsa-miR-6843-3p hsa-miR-3150a-5p hsa-miR-508-5p hsa-miR-486-3p hsa-miR-8080 hsa-miR-3150b-5p hsa-miR-3192-3p hsa-miR-3934-5p hsa-miR-6858-3p hsa-miR-5001-3p hsa-miR-302e
hsa-miR-127-3p hsa-miR-21-5p hsa-miR-1303 hsa-miR-6824-3p hsa-miR-6516-3p hsa-miR-4426 hsa-miR-3122 hsa-miR-371a-5p hsa-miR-187-5p hsa-miR-150-5p hsa-miR-4448 hsa-miR-26b-5p hsa-miR-30c-5p hsa-miR-4735-3p hsa-miR-654-5p hsa-miR-3973 hsa-miR-4284 hsa-miR-548d-3p hsa-miR-3926 hsa-miR-642a-3p hsa-miR-520h hsa-miR-7161-5p hsa-miR-744-5p hsa-let-7b-5p hsa-miR-320b
hsa-miR-133a-3p hsa-miR-1271-3p hsa-miR-4728-5p hsa-miR-3938 hsa-miR-6767-3p hsa-miR-3125 hsa-miR-4433a-3p hsa-miR-493-3p hsa-miR-4668-3p hsa-miR-372-3p hsa-miR-935 hsa-miR-6811-3p hsa-miR-492 hsa-miR-6744-3p hsa-miR-6865-3p hsa-miR-6722-3p hsa-miR-520g-3p hsa-miR-4768-3p hsa-miR-4795-5p hsa-miR-361-5p hsa-miR-6816-3p hsa-miR-30b-3p hsa-miR-23a-3p hsa-miR-3713 hsa-miR-6780a-5p
hsa-miR-562 hsa-miR-6807-5p hsa-miR-519a-3p hsa-miR-383-3p hsa-miR-6834-3p hsa-miR-548q hsa-miR-4664-3p hsa-miR-877-3p hsa-miR-6075 hsa-miR-548ba hsa-miR-7977 hsa-miR-7844-5p hsa-miR-6872-3p hsa-miR-6760-5p hsa-miR-548t-3p hsa-miR-410-3p hsa-miR-219b-5p hsa-miR-3151-3p hsa-miR-573 hsa-miR-514b-5p hsa-miR-186-5p hsa-miR-590-3p hsa-miR-3143 hsa-miR-873-5p hsa-miR-1909-3p
hsa-miR-4701-3p hsa-miR-6814-5p hsa-miR-212-5p hsa-miR-302b-3p hsa-miR-6819-3p hsa-miR-503-5p hsa-miR-4731-5p hsa-miR-5192 hsa-miR-4299 hsa-miR-4676-5p hsa-miR-190a-3p hsa-miR-1298-5p hsa-miR-769-5p hsa-miR-5089-5p hsa-miR-6788-5p hsa-miR-3187-3p hsa-miR-335-3p hsa-miR-15b-5p hsa-miR-3689a-3p hsa-miR-365a-3p hsa-miR-106a-5p hsa-miR-548aj-3p hsa-miR-4274 hsa-miR-4784 hsa-miR-4680-3p
hsa-miR-1301-5p hsa-miR-6796-3p hsa-miR-7106-5p hsa-miR-3689d hsa-miR-5696 hsa-miR-4495 hsa-miR-6791-3p hsa-miR-7851-3p hsa-miR-5591-5p hsa-miR-92a-2-5p hsa-miR-1236-3p hsa-miR-4310 hsa-miR-6499-3p hsa-miR-1283 hsa-miR-383-5p hsa-miR-7153-5p hsa-miR-450a-1-3p hsa-miR-887-5p hsa-miR-4755-3p hsa-miR-30b-5p hsa-miR-7855-5p hsa-miR-211-3p hsa-miR-3616-5p hsa-miR-361-3p hsa-miR-1228-3p
hsa-miR-6760-3p hsa-miR-4724-5p

microRNA set: interstrand cross-link repair (GO:0036297)
